# PRDM1 (PR/SET domain 1)

Organism: Homo sapiens
Source: ChEA3 tissue library, all tissues
Content: genes co-expressed with the factor in samples of this tissue

Co-expressed genes (300):
TRAJ49, CD3G, TRAJ33, STK17B, APOBEC3C, CTLA4, CD2, TOB1, APOBEC3G, IQCB2P, SAMSN1, PTPN22, CYTIP, CD3D, TRAC, CD70, PIM2, BTD, IL32, APOL2, RP11-314N13.10, VDAC3P1, RP3-406A7.5, RASSF5, RPL29P7,
IL2RG, CD53, CLEC2D, TRAV25, RGS1, KLRK1, RP11-10F11.4, AC093106.4, RP11-1060J15.5, TRAT1, PSMB9, B2M, TRBV2, HAVCR2, TRAV1-2, LAX1, MPZL3, COX7A2P2, PYCARD, ERICH6, DUSP10, RPL36AP45, AC073072.1, RP1-102E24.9, P2RY10,
RHOH, CDC42SE2, RPL35AP21, TMSB4XP1, RP11-680H20.1, ARHGAP15, DENND4A, CD8A, RFLNB, JAK3, TRMT112P6, THEMIS, H2AZP1, HNRNPKP2, LINC02694, CRYBG1, ZNF331, CCR8, GZMB, RNF19A, AC010522.1, GPR171, ITK, RPL29P12, BCL10,
SLAMF1, MAF, MTCO1P24, IGFLR1, RP11-483K5.2, CD28, STK4, CCR6, CCL5, TRBV14, HMGB1P37, FKBP1C, TRBC2, SP140, LAG3, BTG1, MRPL37P1, RUNX2, SERPINB9, IL9RP3, CREM, IKZF3, ZC3HAV1, GPR65, CXCR6,
ADAM19, FCRL3, PRF1, NMRK1, TRBV7-8, IGKV4-1, CAPZA1, RPS26P3, LPXN, SYTL3, TRAV20, TMSB4XP2, RPS26P15, TIGIT, SUSD6, PYHIN1, MYG1, GBP2, ARPC2, RPS26P28, AL355480.3, SEPTIN7P7, SLA, RP11-701I24.1, RPS26P2,
SP100, RUNX3, TNFAIP8, HECA, CASP1, MEI1, RP11-415I12.1, AKAP13, NCR3, CLEC2B, FYN, AC005795.1, ABT1, AC073072.7, CYLD, YPEL5, CD48, CCR4, CTSW, TRAF3IP3, ALOX5AP, TRAV38-2DV8, RP4-612B18.1, RANP1, RP11-777J24.1,
PIGY, ARID5B, HERPUD2, KLRD1, SLC4A1APP1, GNLY, RPL18AP15, NKG7, NFKBIZ, RPL13AP23, PIP4K2A, RP11-75L1.2, ISG20, CST7, CNOT6L, CCL3, ARHGDIB, CXCR3, H3-5, ST8SIA4, IL21R, CD27, RPL30P11, CD8B2, PTPRC,
ACP7, RPS27P23, EIF4EP1, PPP2R5C, AC079250.1, GBP5, TRAJ32, PARP8, XRCC6P2, RORA, CD3E, ENTPD1, PTPN7, TANK, LRRC28, DUSP5, TRA2A, OSTF1, RP11-330L19.1, FNBP1, GALM, TRAV8-2, ZNF267, AC002075.4, APOBEC3D,
LCK, FTLP3, RPS26P47, AP000281.1, RPS15AP17, IRF4, MBNL2, SP110, C16orf54, RAB30, EEF1A1P31, BCL2L11, NDFIP2, DNM1P46, MIER1, TTC39C, RP5-988G15.1, ARPC4, C1orf56, B4GALT1, RP11-10L12.1, APOBEC3F, BNIP3P5, FAS, SH2D2A,
NR3C1, SIRPG, SH3BGRL3, RP11-307E17.11, SGK1, PRDM2, IRF1, CTB-79E8.3, RPL34P27, REL, HMGB1P1, CD96, CCL4, ATXN7, LCP2, BATF, ARHGAP25, RP11-383F6.1, TRBV4-2, FTH1P8, PSME2, TAGAP, RPL15P20, TET2, SRGN,
RP11-393N4.2, RPL23AP18, DAZAP2, TRAV12-2, RNF149, IQGAP1, TRAV12-1, ELF1, RP11-336N8.3, RP11-270C12.3, ARF6, LAPTM5, SGTB, TRIM22, LTB, AC092933.3, RP11-402J7.2, TRIM21, CLECL1, BIRC3, SAT1, APOL6, RPL13AP6, CD69, RPS26P31,
IL10RA, CASP10, FTH1P3, RP11-318C24.1, PRKCH, TAP1, IVNS1ABP, IGHV1-18, WIPF1, PDE4B, RAB27A, TRBC1, CD52, NLRC5, NCCRP1, EML4, PARP1P1, GMFG, PSMB6, ERP44, PDCD1, RPL26P35, HCLS1, RPL35P2, RP11-333A23.2
